BCAM (Homo sapiens): relations recorded in curated interaction databases

BCAM interacts with ADAM10 (IntAct) [PMID 26686862]; ALDOA (IntAct) [PMID 23219802]; AQP1 (IntAct) [PMID 23219802]; ATP11C (IntAct/BioGRID) [PMID 28514442, 33961781]; ATP6V0A1 (IntAct/BioGRID) [PMID 28514442, 33961781]; ATP6V0A2 (IntAct/BioGRID) [PMID 28514442, 33961781]; BMAL1 (IntAct/BioGRID) [PMID 28514442, 33961781]; CANX (BioGRID) [PMID 35271311]; CD79A (IntAct/BioGRID) [PMID 28514442, 33961781]; CD81 (IntAct) [PMID 32900848]; CD9 (IntAct) [PMID 26686862]; CDH8 (IntAct/BioGRID) [PMID 28514442, 33961781]; CLEC4A (BioGRID) [PMID 33961781]; CRLF2 (BioGRID) [PMID 33961781]; CTLA4 (BioGRID) [PMID 33961781]; CUL4B (BioGRID) [PMID 30945288]; ECT2 (BioGRID) [PMID 31586073]; EPB41 (HPRD) [PMID 15238148]; EPHA7 (IntAct/BioGRID) [PMID 28514442, 33961781]; FLOT1 (IntAct) [PMID 23219802]; FLOT2 (IntAct) [PMID 23219802]; GAPDH (IntAct) [PMID 23219802]; HSPA2 (BioGRID) [PMID 33961781]; ICAM4 (IntAct) [PMID 23219802]; KIF14 (BioGRID) [PMID 31586073].
BCAM interacts with KLHL2 (IntAct/BioGRID) [PMID 25416956, 25910212]; KRTAP1-1 (IntAct/BioGRID) [PMID 32296183]; KRTAP1-3 (IntAct/BioGRID) [PMID 32296183]; LAMA4 (IntAct/BioGRID) [PMID 28514442, 33961781]; LAMA5 (IntAct/BioGRID/HPRD) [PMID 11133776, 12244066, 28514442, 33961781]; LAMB1 (IntAct/BioGRID) [PMID 28514442, 33961781]; LRFN4 (BioGRID) [PMID 33961781]; MDFI (IntAct/BioGRID) [PMID 32296183]; MTCH2 (IntAct/BioGRID) [PMID 28514442]; NAA20 (BioGRID) [PMID 35831314]; NBPF19 (BioGRID) [PMID 32296183]; NOTCH2NLA (BioGRID) [PMID 32296183]; NOTCH2NLC (IntAct) [PMID 32296183]; NR3C1 (BioGRID) [PMID 35124280]; NRSN1 (BioGRID) [PMID 33961781]; OSCP1 (BioGRID) [PMID 35831314]; PDGFRA (BioGRID) [PMID 33961781]; PRCC (IntAct/BioGRID) [PMID 28514442, 33961781]; RNF4 (BioGRID) [PMID 29180619]; RTKN (BioGRID) [PMID 35831314]; RYK (BioGRID) [PMID 33961781]; SAAL1 (BioGRID) [PMID 33961781]; SLC14A1 (IntAct) [PMID 23219802]; SLC2A1 (IntAct) [PMID 23219802]; SLC40A1 (IntAct) [PMID 23219802].
BCAM interacts with SLC4A1 (IntAct) [PMID 23219802]; SPTA1 (IntAct) [PMID 23219802]; SPTB (IntAct) [PMID 23219802]; ST8SIA4 (IntAct/BioGRID) [PMID 28514442]; STOM (IntAct) [PMID 23219802]; TMEM11 (IntAct/BioGRID) [PMID 28514442, 33961781]; TNPO2 (IntAct/BioGRID) [PMID 28514442, 33961781]; TNPO3 (IntAct/BioGRID) [PMID 28514442, 33961781]; TOP3B (BioGRID) [PMID 35748872]; TRIM67 (BioGRID) [PMID 36215168]; TRIM7 (IntAct/BioGRID) [PMID 32296183]; TSPAN14 (IntAct) [PMID 26686862]; TSPAN15 (IntAct) [PMID 26686862]; TSPAN5 (IntAct) [PMID 26686862]; UBE2I (BioGRID) [PMID 17087659]; UPK2 (BioGRID) [PMID 33961781]; ZRANB1 (BioGRID) [PMID 35944360]; ZSWIM2 (IntAct/BioGRID) [PMID 28514442, 33961781].